Gene list: PSPH
Species: Homo sapiens
Database: Harmonizome dataset Pathway Commons Protein-Protein Interactions
Description: phosphoserine phosphatase. The protein encoded by this gene belongs to a subfamily of the phosphotransferases. This encoded enzyme is responsible for the third and last step in L-serine formation. It catalyzes magnesium-dependent hydrolysis of L-phosphoserine and is also involved in an exchange reaction between L-serine and L-phosphoserine. Deficiency of this protein is thought to be linked to Williams syndrome. [provided by RefSeq, Jul 2008] (NCBI Entrez Gene Database, 5723)
Link: http://www.ncbi.nlm.nih.gov/gene/5723
Set type: interacting protein
Association: protein-protein associations from low-throughput or high-throughput protein-protein interaction data
Measurement: association by data aggregation

Genes (16):
PRPSAP1, TNFRSF14, PRMT1, ERH, STYXL1, ATXN1, CIRBP, IGF2BP1, MOB1A, RPS28, RPS9, CAP2, TXN, UBC, PTP4A3, ASF1B
